Organism: Mus musculus
Source: Alliance of Genome Resources disease annotations
Evidence codes: IEA electronic annotation

Associated genes (3):
- Robo1 (roundabout guidance receptor 1): implicated via orthology, IEA based on ROBO1 (Hsa)
- Bcl2 (B cell leukemia/lymphoma 2): implicated via orthology, IEA based on BCL2 (Hsa)
- Il6 (interleukin 6): implicated via orthology, IEA based on IL6 (Hsa)

Disease: plasmacytoma
Any discrete, presumably solitary, mass of neoplastic PLASMA CELLS either in BONE MARROW or various extramedullary sites.
Identifier: DOID:3721
Synonyms: Plasma Cell Tumor; Plasma Cell Tumors; Plasmacytomas; Plasmocytoma; Plasmocytomas; solitary myeloma
Parent terms: is a lymphoproliferative syndrome; is a plasma cell neoplasm
